Organism: Homo sapiens
Source: MSigDB 2026.2.Hs, GO molecular function

Members (94):
- AANAT (aralkylamine N-acetyltransferase)
- ABHD14A (abhydrolase domain containing 14A)
- ABHD14B (abhydrolase domain containing 14B)
- ACAA1 (acetyl-CoA acyltransferase 1)
- ACAA2 (acetyl-CoA acyltransferase 2)
- ACAT1 (acetyl-CoA acetyltransferase 1)
- ACAT2 (acetyl-CoA acetyltransferase 2)
- ASPNAT (aspartate N-acetyltransferase)
- ATAT1 (alpha tubulin acetyltransferase 1)
- ATF2 (activating transcription factor 2)
- BLOC1S1 (biogenesis of lysosomal organelles complex 1 subunit 1)
- BRD1 (bromodomain containing 1)
- BRPF1 (bromodomain and PHD finger containing 1)
- BRPF3 (bromodomain and PHD finger containing 3)
- CASD1 (CAS1 domain sialic acid O acetyltransferase 1)
- CDY1 (chromodomain Y-linked 1)
- CDY1B (chromodomain Y-linked 1B)
- CDY2A (chromodomain Y-linked 2A)
- CDY2B (chromodomain Y-linked 2B)
- CHAT (choline O-acetyltransferase)
- CLOCK (clock circadian regulator)
- CRAT (carnitine O-acetyltransferase)
- CREBBP (CREB binding lysine acetyltransferase)
- DLAT (dihydrolipoamide S-acetyltransferase)
- ELP3 (elongator acetyltransferase complex subunit 3)
- EP300 (EP300 lysine acetyltransferase)
- ESCO1 (establishment of sister chromatid cohesion N-acetyltransferase 1)
- ESCO2 (establishment of sister chromatid cohesion N-acetyltransferase 2)
- FASN (fatty acid synthase)
- GCAT (glycine C-acetyltransferase)
- GNPAT (glyceronephosphate O-acyltransferase)
- GNPNAT1 (glucosamine-phosphate N-acetyltransferase 1)
- GTF2B (general transcription factor IIB)
- GTF3C4 (general transcription factor IIIC subunit 4)
- HADHA (hydroxyacyl-CoA dehydrogenase trifunctional multienzyme complex subunit alpha)
- HADHB (hydroxyacyl-CoA dehydrogenase trifunctional multienzyme complex subunit beta)
- HAT1 (histone acetyltransferase 1)
- HGSNAT (heparan-alpha-glucosaminide N-acetyltransferase)
- IFNB1 (interferon beta 1)
- ING3 (inhibitor of growth family member 3)
- ING4 (inhibitor of growth family member 4)
- JADE1 (jade family PHD finger 1)
- JADE2 (jade family PHD finger 2)
- KAT14 (lysine acetyltransferase 14)
- KAT2A (lysine acetyltransferase 2A)
- KAT2B (lysine acetyltransferase 2B)
- KAT5 (lysine acetyltransferase 5)
- KAT6A (lysine acetyltransferase 6A)
- KAT6B (lysine acetyltransferase 6B)
- KAT7 (lysine acetyltransferase 7)
- KAT8 (lysine acetyltransferase 8)
- LCAT (lecithin-cholesterol acyltransferase)
- LPCAT1 (lysophosphatidylcholine acyltransferase 1)
- LPCAT2 (lysophosphatidylcholine acyltransferase 2)
- LPCAT4 (lysophosphatidylcholine acyltransferase 4)
- MCM3AP (minichromosome maintenance complex component 3 associated protein)
- MEAF6 (MYST/Esa1 associated factor 6)
- MOGAT2 (monoacylglycerol O-acyltransferase 2)
- NAA10 (N-alpha-acetyltransferase 10, NatA catalytic subunit)
- NAA11 (N-alpha-acetyltransferase 11, NatA catalytic subunit)
- NAA15 (N-alpha-acetyltransferase 15, NatA auxiliary subunit)
- NAA16 (N-alpha-acetyltransferase 16, NatA auxiliary subunit)
- NAA20 (N-alpha-acetyltransferase 20, NatB catalytic subunit)
- NAA30 (N-alpha-acetyltransferase 30, NatC catalytic subunit)
- NAA40 (N-alpha-acetyltransferase 40, NatD catalytic subunit)
- NAA50 (N-alpha-acetyltransferase 50, NatE catalytic subunit)
- NAA60 (N-alpha-acetyltransferase 60, NatF catalytic subunit)
- NAA80 (N-alpha-acetyltransferase 80, NatH catalytic subunit)
- NAT1 (N-acetyltransferase 1)
- NAT10 (N-acetyltransferase 10)
- NAT14 (N-acetyltransferase 14 (putative))
- NAT2 (N-acetyltransferase 2)
- NAT8 (N-acetyltransferase 8 (putative))
- NAT8B (N-acetyltransferase 8B (putative, gene/pseudogene))
- NAT9 (N-acetyltransferase 9)
- NCOA1 (nuclear receptor coactivator 1)
- NCOA3 (nuclear receptor coactivator 3)
- NXPE1 (neurexophilin and PC-esterase domain family member 1)
- PAFAH1B2 (platelet activating factor acetylhydrolase 1b catalytic subunit 2)
- PAFAH1B3 (platelet activating factor acetylhydrolase 1b catalytic subunit 3)
- PAFAH2 (platelet activating factor acetylhydrolase 2)
- PDHX (pyruvate dehydrogenase complex component X)
- PHF10 (PHD finger protein 10)
- SAT1 (spermidine/spermine N1-acetyltransferase 1)
- SAT2 (spermidine/spermine N1-acetyltransferase family member 2)
- SATL1 (spermidine/spermine N1-acetyl transferase like 1)
- SMARCE1 (SWI/SNF related BAF chromatin remodeling complex subunit E1)
- SPHK1 (sphingosine kinase 1)
- TADA2A (transcriptional adaptor 2A)
- TAF1 (TATA-box binding protein associated factor 1)
- TAF10 (TATA-box binding protein associated factor 10)
- TAF1L (TATA-box binding protein associated factor 1 like)
- TAF9 (TATA-box binding protein associated factor 9)
- USP22 (ubiquitin specific peptidase 22)

Gene list: GOMF_ACETYLTRANSFERASE_ACTIVITY
acetyltransferase activity
Exact source: GO:0016407
